microRNA set: GO0048592 eye morphogenesis
Species: Homo sapiens
Database: miEAA, miRWalk GO mature

microRNAs (14):
- hsa-let-7a-5p
- hsa-let-7b-5p
- hsa-miR-130b-3p
- hsa-miR-148a-3p
- hsa-miR-183-5p
- hsa-miR-18a-3p
- hsa-miR-21-5p
- hsa-miR-210-3p
- hsa-miR-222-3p
- hsa-miR-26b-5p
- hsa-miR-30b-5p
- hsa-miR-34a-5p
- hsa-miR-421
- hsa-miR-744-5p
